GO term: GTPase-dependent fusogenic activity
Species: Gallus gallus
Database: Gene Ontology annotations
Description: A GTPase activity that mediates the joining of two lipid bilayers to form a single membrane.
Identifier: GO:0140523
Synonyms: membrane fusion GTPase activity
Parent terms: is a GTPase activity; is a fusogenic activity
Aspect: molecular function
Evidence codes: IEA electronic annotation; ISS sequence or structural similarity

Genes annotated directly (2):
- OPA1 (OPA1, mitochondrial dynamin like GTPase): enables, IEA; ISS
- ATL2 (atlastin GTPase 2): enables, IEA
